muscle cell of dorsal oblique muscle 5
Drosophila melanogaster, Alliance of Genome Resources curated wild-type expression

Any muscle cell (FBbt:00005074) that is part of some dorsal oblique muscle 5 (FBbt:00058441).

Identifier: FBbt:00000613
Synonyms: A1-7 DO5 cell; DO5 muscle cell; muscle cell of A1-7 dorsal oblique muscle 5; muscle cell of abdominal dorsal oblique muscle 5; muscle cell of muscle 20; muscle cell of muscle 20 - dorso-lateral external longitudinal
Parent terms: is a A1-7 dorsal oblique muscle cell; part of dorsal oblique muscle 5

Genes expressed here (2):
- kn (knot): (embryonic stage 15, in situ reporter) PMID:22200594; (embryonic stage 16, in situ reporter) PMID:22200594; 4 more
- nau (nautilus): (embryonic stage 11, immunohistochemistry) PMID:22200594
